Organism: Rattus norvegicus
Source: Rat Genome Database disease ontology annotations
Evidence codes: ISO sequence orthology

Genes annotated directly (1):
- Aldh7a1 (aldehyde dehydrogenase 7 family, member A1): ISO from OMIM; ISO from ClinVar PMID:16199547

Disease: early-onset vitamin B6-dependent epilepsy 4
A pyridoxine-dependent epilepsy that has material basis in homozygous or compound heterozygous mutation in the ALDH7A1 gene on chromosome 5q23.2.
Identifier: DOID:0070519
Synonyms: AASA dehydrogenase deficiency; antiquitin deficiency; EPEO4; EPILEPSY, EARLY-ONSET, 4, VITAMIN B6-DEPENDENT; PDE-ALDH7A1
Parent terms: is a pyridoxine-dependent epilepsy
